microRNA set: SUMOylation of chromatin organization proteins
Species: Homo sapiens
Database: miEAA, miRPathDB Reactome mature

microRNAs (20):
hsa-miR-1203 hsa-miR-15b-5p hsa-miR-184 hsa-miR-186-5p hsa-miR-218-5p hsa-miR-296-3p hsa-miR-30a-3p hsa-miR-324-5p hsa-miR-376a-2-5p hsa-miR-423-3p hsa-miR-4677-3p hsa-miR-487b-3p hsa-miR-5007-5p hsa-miR-624-5p hsa-miR-635 hsa-miR-6508-5p hsa-miR-652-3p hsa-miR-671-5p hsa-miR-6757-3p hsa-miR-8067
